# Motor Cortex-cluster-SST+ PRRT4+ Layer 1-2 GABAergic Neuron

Organism: Homo sapiens
Source: Enrichr library Azimuth 2023
Set type: marker genes of a cell type
Resource: https://azimuth.hubmapconsortium.org/

Genes (9):
ARHGAP10 CALB1 HPGD ITPR2 PDE4B PRRT4 SST STK32B ZNF385B
